Organism: Mus musculus (genes given as human orthologs)
Source: Harmonizome dataset Allen Brain Atlas Adult Mouse Brain Tissue Gene Expression Profiles
Set type: tissue
Association: gene-tissue associations by differential expression of gene across tissues
Measurement: gene expression by in situ hybridization

High expression (1044):
DENND6A, RENBP, HCCS, TFPI2, SAMD4A, CGRRF1, PTHLH, MTO1, GPAA1, NRM, ARPC5L, CPLANE2, SEC13, NDUFS6, IRF1, KMT2B, ZNF292, HOGA1, CXCR6, RNF216, JMY, CDC25A, SRGAP1, COPS9, SDR9C7,
CDK1, TOP1MT, FHIP2A, LZTS2, PRR5L, RAB38, CBLC, RILP, BARX1, MRPL27, MGAT3, ASB13, MYH4, ZNF48, TFDP2, GLP2R, POLR2J, DNAJC18, ZMAT1, ADAMTS14, COLEC10, PLGRKT, GMDS, SRPRA, CDHR3,
IRAG2, RAB10, MISP, DHX38, TGFBRAP1, MSTN, RUNDC1, NRG2, COX11, CRACR2B, PKN3, UPK1A, FOXD3, CSTPP1, RBM18, NHLRC3, IHH, UFM1, PKD2L1, DRAXIN, RSPO4, SYPL2, TLX1, CABP2, IPO11,
RNF24, PCDHGB5, IFT52, TSPO2, GMNN, B4GALT2, POLR1E, LRP2BP, TBC1D15, GJB5, PSTPIP2, PC, PLS1, FNTB, CRYBB1, PI4K2A, CDK2, S100A3, KCNAB3, GPR84, TMEM234, PLCD4, LSS, CSAD, KRTDAP,
EGFL8, BCL2L15, PGLS, TMEM151B, GUCY2F, BPIFC, MMS22L, FAF1, PTTG1, NR6A1, TPRA1, TSEN15, CCR1, LTV1, HMGXB4, ADAMTSL3, ANKH, S100G, SLC44A1, FCER1A, HIP1, PROCR, FKBP7, TLCD3B, UVRAG,
TEAD2, HEATR3, EML4, ANKRD13C, CBX4, SLA2, FAP, EVI2A, ACAP3, PCID2, MARVELD3, PTPMT1, SSC4D, PRDM15, F10, TSEN2, ADSS1, DDA1, COQ10A, TNFRSF13B, SLC9A1, ZNF454, LMOD2, NUP42, C19orf25,
CCDC77, NFS1, ZFYVE1, FRAT2, RRP36, PRPS2, GEN1, COPS7B, ANKIB1, GTF2B, ZZZ3, ELMOD3, EIF4G2, SMIM8, CRISP2, TSLIG3C, USH2A, PPP2R5E, ZCWPW2, CTIF, TSC22D2, COMMD5, HIGD1B, USP36, TEFM,
ERI2, SURF2, REEP3, TMEM71, UBD, GEMIN7, PLK4, STAC2, SPATA6, DNMBP, TRABD, ABCF2, IQCF5, CYP4F8, UBE4B, VARS2, CTNNAL1, EIF1AY, PIGZ, HAPLN4, MSANTD1, MTHFD1L, PHGDH, MUCL3, MRPL45,
ZNF212, SCRT1, TMC2, RHBDD3, CLEC4A, FBXW5, FOXD4, LOC102723545, IL12RB2, TMEM50B, SOWAHB, INKA1, G6PC2, CCDC137, ARL5A, SSTR3, MMP12, TRIM37, FUT7, OMA1, CEP192, OSBPL6, CR2, LAMTOR4, SSRP1,
CTR9, NACC2, RUVBL1, LIN28A, RPL24, TIMM50, YWHAQ, TLR7, CHST3, MUM1, TAF3, HNRNPM, KAZALD1, POLR3G, PRKCQ, OSGIN1, PHOX2B, ECSCR, USP42, RNF126, EMID1, SIRT4, HSD17B13, APEX1, FAHD1,
ERMARD, ZMAT2, KANK4, ZCCHC7, XPO4, RANBP3, JMJD6, TTLL1, TOM1L2, MEIS3, RMDN2, SPTA1, BAX, VSNL1, XAB2, FKBP10, ZBTB12, AP5Z1, TRAF3IP3, IVD, LITAF, WDR19, HAPLN1, ZBTB22, BRICD5,
SEC11C, PDE3A, OCA2, MAB21L1, SLC12A2, PGLYRP2, TBCB, PRDM14, GPHN, IRAK3, IRX3, GJB1, PROX2, PKLR, CTSB, PIK3R6, TIPIN, APOC2, BCL2A1, MRPS12, POC5, MTRR, NEK3, RHOBTB1, FBLN2,
GSX2, TMEM242, GNPAT, ANKRD26, SLC45A4, LRRC8E, LRIG2, ERICH1, DPPA4, ZNF354C, TAF6L, PCDHB11, BAZ2A, ZNF622, ALDH18A1, NDUFB3, ARFGEF2, AMDHD2, VWA2, FLI1, NECAB2, LRRIQ3, TRIM68, GGACT, C2CD3,
PTCD3, IQSEC3, ACSL6, NQO2, PPAN, DCAF5, ACBD6, TOP1, NECTIN4, ARR3, SIRT2, IFT88, SCN4B, SARM1, ERCC6L2, KIAA1614, ZZEF1, SLCO4A1, CBX3, LRIG3, CTSE, CHST4, ATP12A, TIMM10B, GNPDA1,
GPR68, HMOX2, IL15RA, MCOLN3, PAPSS1, XAF1, INTS1, GAS2, GALNT11, RASSF7, GFOD2, TGFBR2, UGT2A3, SPIRE1, MTF2, ZFTA, CCSER2, CNFN, TMCC3, NEK4, DAAM2, CARNS1, TMEM63A, HNRNPA2B1, LOC728637,
FRMD5, SLC16A11, KLC4, MAFB, PYCR3, C6orf47, PEAR1, FAM234A, SYNCRIP, FGD4, SPRTN, HOXD9, CEP250, ST8SIA1, ANXA9, PPP1R14A, CCHCR1, ASB6, ESYT1, REX1BD, BCO1, PRRT3, FBXO36, LEPROTL1, VPS33B,
SELENOT, PSTK, EIF4EBP3, SZRD1, VGLL4, QRSL1, TICRR, TXNIP, BCAN, BFAR, STAP1, NR1D2, RGCC, ASPNAT, CST9L, CIMAP1A, GGH, CFAP53, C19orf81, SLC16A6, SLC7A7, MARCHF2, ZBTB35, KCNV1, MAPK8,
ITGB4, NIFK, STOML2, BRMS1L, F9, CAVIN3, TUBA1B, GP2, CSRNP1, CYB5R2, SFRP1, LYSMD2, NUP214, BPGM, CARD9, EXO5, GNPTAB, IQSEC1, THOC1, PDE6D, SNPH, RASSF10, SLC25A12, DOK7, SMIM3,
MTRES1, KCNK15, PFDN4, P2RY1, LIMA1, EFCAB6, TNF, TCHP, TSPAN17, ZNF654, SPATA20, NDE1, TIMM8B, TNNI2, UBAP1, SVIP, VIPR2, GIGYF2, IGFBP7, SEC14L3, ST8SIA6, POLG2, ANKRD11, HMG20B, ZBTB21,
MPPE1, REEP4, C6orf120, PIK3R5, CCDC85B, JHY, GBGT1, FBXO4, MYDGF, MTA3, PIK3C2B, MBP, SHARPIN, MGAT4B, ST3GAL6, HAUS3, MTREX, OR51F2, RBSN, CBX8, LCN8, TRAF2, TAL2, CST8, BMPR1A,
ZNF24, SEPTIN10, TMCC2, ADI1, GPT, NDUFV3, GLRX, USP25, TSPYL4, ACER3, NUAK1, EDARADD, NR2C2AP, DNLZ, MORC4, TRIM33, EIF6, RBM19, POU3F2, VPS50, KIF12, FARSA, PGK1, CMC1, CFAP263,
GLI2, PCDHA12, SNX27, BEND7, POLG, TEX30, BCL9L, PLEKHH1, BTRC, CCDC120, TOGARAM1, STK35, LMTK1, FN1, CSNK2B, MAP1A, AP1M1, CDC42BPG, VPS37C, ACO2, CA14, TXK, PIGH, GNRHR, SCP2,
KIF13B, ENKD1, DPP4, NHERF2, ADGRG2, LILRA5, GATM, SPR, TNFRSF21, PICK1, CD300LB, ACADSB, BCL7B, DKK1, NCAPD2, LEMD2, CERS2, VPREB3, GOLT1B, VEGFA, ATPSCKMT, SLC22A6, SYDE1, THG1L, HOXC4,
MIB2, CKM, LDLRAP1, MYH11, TCAIM, CDC42EP1, DBP, TMEM128, KCNE4, SART3, SHOX2, CMTM5, ADCY3, VNN1, SEPTIN14, NFASC, TCAP, ADCY7, CCDC83, SDHAF2, TEX9, SNAP25, MMP8, TMEM255B, CCDC22,
CFAP184, PIGM, GTF2F2, FOXR2, ULK1, VAMP7, PSCA, SUN5, PHF21B, LRRC59, ATP1A4, PRDX1, RMND1, SDHA, TMPRSS6, FGF18, DLX3, ASXL2, SCN3A, ZDHHC1, SLC35A3, MYO1G, BLNK, KCNQ4, ZFAND1,
ZNF605, FLYWCH1, TNK2, ZFP41, KDM8, HAS3, GAS1, MOGAT1, NDUFV1, NDRG1, INHBB, PPY, GLUL, EBF3, FTSJ1, UCMA, ERCC4, KASH5, ALKBH6, PACSIN2, ABTB1, TBC1D10B, EFCAB14, H2AJ, CYP27A1,
ARHGAP22, VAMP1, NAALAD2, INTS2, TSACC, TOR1B, CLTA, WNT11, HABP4, IL17A, CDK16, NUDT4, L3MBTL4, ZNF438, BLVRA, GPR137, PMP22, TMEM143, RABGEF1, DHCR7, AZI2, SPEM2, ERBB3, HAPLN2, APP,
KCNJ13, NLRP10, SLC9A4, TK1, CD302, TIFAB, THEM6, SCAMP1, UBXN2A, GPR3, TBC1D31, PAX8, RALGAPA1, TMEM267, TMEM97, RTP4, GSR, HCRTR2, CPA6, PCNA, MIDEAS, SLC45A3, MEGF11, SPAG9, CHMP1A,
PRUNE2, GUCA1B, PRX, MTAP, ANK1, SYT3, MAPK6, SIGLEC1, UBE2F, NSUN3, HOXC5, ELOVL1, ENTREP2, MECR, PAFAH2, KIAA0513, BRF2, DLAT, PSAT1, TAF1C, GSN, ERBB4, TANGO2, CENPQ, MATN1,
ACTB, KCTD15, RABL2A, FBLN7, TSPAN3, FBXO2, GPC5, MLXIPL, RNASEH2A, ACTBL2, MNS1, APLNR, WFDC9, LCK, ARMH4, TMEM132C, STPG4, NFE2, ARRDC3, VPS52, PIK3CA, NAV1, ABLIM2, SLC38A9, KHK,
ZNF750, MAP2K6, FNTA, CD177, SBNO1, LRFN4, CCL20, TMT1B, CAPN13, FAM120A, BAZ1B, CSF1, SERPINB12, TEN1, ALLC, EIF3A, ETHE1, ISYNA1, TXN, LOC100652824, HBP1, PVALB, OR7C1, PWWP3B, CASK,
DET1, NSUN5, MED4, ODAD3, FIZ1, MRPL20, RBMX, BAMBI, PPARG, NLRP4, SPICE1, CD200R1, PACS2, GPANK1, PARVA, RNASE11, MYCL, CGAS, MAP1B, ABRAXAS1, DNAJC8, TRIM71, ITGB1BP2, TMEM60, YIF1A,
ENPP6, ACSS2, STK33, MECOM, GLUD1, RALGDS, HSPA4L, SCYL1, ZC3H12C, GM2A, PGAP6, AIFM1, ATAD2B, UBIAD1, RAP1GDS1, SLC38A1, RETSAT, PPIB, EIF2B3, CNTNAP4, GJC3, ACBD7, SLFN5, STAT3, ATP8B2,
PSMB5, FASTKD1, CDS1, ZMYM1, KCNIP1, CLGN, COX16, TMEM26, ZNF613, LYSMD1, GTPBP3, MOBP, NFKBIE, CAPN2, PFN2, EPCAM, TRIM26, TDRD9, SCN1A, CPM, GNG11, LYPD5, ANTXR2, MAP7, NRN1L,
CWF19L2, LAPTM5, KIF26B, CD3D, PELI3, SH3TC2, ZNF503, CMTM3, ZNF366, PGAP1, IL17RD, ASIC1, PRIM1, ADAMTS15, RNF208, GCLC, DHX57, KHDC4, KCNJ10, CYP1A2, HOXA9, CEACAM1, FBXO31, TULP1, PCDHB3,
LMO2, ATP5MF, ZFP62, COQ10B, MYBBP1A, S1PR2, FAM168B, HINT2, PLP1, KIAA0930, HGSNAT, SMC5, DPF2, FKBP14, PCDHB15, THOP1, RFK, AP5S1, S100B, TUT1, NAA30, SIRT5, ZNF566, DND1, ARL13B,
CPB1, TSPAN9, CXCL12, FBXL20, SELENOP, GHITM, GSTM4, FBXO40, LRRN4CL, CADPS, DCTD, MMACHC, NDUFA12, HIF1AN, RNF20, DUSP12, GNAZ, NOTO, AMOTL2, CASS4, SCRN2, TKFC, FGFRL1, CRIP3, SPIRE2,
SF3B4, ACSF3, SLC16A4, TMEM202, NUBP1, GDAP2, BRCC3, AFG1L, QKI, TTC21B, BNIP3, SRPK3, UGT1A3, ALS2, RHBDF2, RARS2, PLEKHG6, RNF157, TADA1, INTS3, ANO4, HINFP, EDF1, PCOLCE2, ORC5,
RETN, RASSF8, THBS2, ARHGAP17, MRPL16, NOL6, GRAMD1B, FAM89B, EIF2B4, COX19, C1orf35, TGM4, ABHD16A, KIAA2013, NOTCH3, LHX4, ATP5MG, MYORG, HECTD1, FNDC4, GDF7, ZNF274, RCBTB1, ZDHHC3, RFTN2,
OLFML1, TRNAU1AP, ZNF598, TRPM2, PRELID3A, CNN3, EGLN3, EVI2B, CYP2F1, CLPTM1, SLC25A10, AIPL1, LGI2, TSPAN32, SLC22A8, ADAP2, TCHHL1, TMEM174, YJU2B, NRN1, TMEM245, SLC12A7, TIRAP, ZNF846, DYNLT2B,
CPSF2, SMYD4, SENP1, TNS4, SPARCL1, LYZL1, OSBPL9, TSC1, GFM2, NOL10, UGT1A6, TRMT5, ACTRT2, E2F4, BNIPL, MIEN1, ATP2C1, ESAM, SMC1A, GNMT, SLC19A2, BLK, MRNIP, SRSF11, SPAG1,
CHD6, RASGRP4, MOG, IFNGR2, RPS20, EXOC3L4, IKBKB, DDX19B, CGNL1, CASKIN2, GLTP, CORO6, HDGF, PRCP, ZNF692, SLC15A3, ROPN1L, TAX1BP1, NR1D1

Low expression (552):
SERP2, CLEC18B, P2RX2, LDHA, PXYLP1, CCND1, ACTN1, CPNE8, CHSY1, FER, DUSP2, GPA33, LOC100506944, PCLAF, CLINT1, CCDC180, C2CD4A, AK4, ARSJ, RMDN3, POSTN, PDCD1, NAGK, TESK1, TMEM64,
SSU72, ARPC3, NPRL3, CADM2, NFKBIL1, STEAP3, MED16, BAIAP2L2, PIK3C2G, RRP15, TMEM212, BUB3, CRYM, NDUFB10, QTGAL, HSPA2, AFM, ZNF711, HFM1, MEX3D, LAS1L, SYNGAP1, MESP2, ALG10, TMEM132D,
ZDHHC11, ARK2C, FANCD2OS, RPL3L, MN1, ADAM10, GZMA, SLC39A6, MORC2, TRUB1, KCNA4, FAM216A, CDC6, ZFP36L2, EXOC3, SERPINB7, CPSF4L, ZW10, RFC5, MVP, GSAP, RCOR2, CBLL1, CCDC97, MORN1,
GTF2E1, SLC44A5, CGREF1, MED10, NOL4L, ANKRD39, CCDC90B, PITPNM3, UHRF2, MAP9, PDZRN4, DPF1, VIPR1, PMEPA1, ZNF462, CASP2, RAPGEFL1, CELF4, GATAD2B, PCDHB1, KPNA7, GLDC, NEK8, CDCA4, LRRN2,
RNF151, MBD6, SYNPO, PHF13, RNASE10, AP1S3, LCN12, HOXD13, PRPF18, SARAF, CEBPE, FAM117B, MMP16, NT5DC3, ZNF428, ZER1, TMTC3, RHBDL1, SAMD12, CD2AP, PDYN, AGO1, KRTAP15-1, ABHD14A, SNAP29,
MTCH1, ZC2HC1B, DCX, SEPHS1, ZDHHC22, SPCS2, CARD6, SCN2B, OR4K1, SH3BGRL3, SEMA6C, RBM15, MRGPRG, COL4A1, DRD1, TSPAN11, ESF1, GUCY1B1, RCN1, SPATA7, CD300LG, OSBP, NIN, SPRED3, CAMK1,
DRC1, ZNF648, CELF3, CEL, GRIA1, BPIFB2, TXN2, SSR4, AVL9, SLC2A13, IGSF8, CHRDL1, OR3A3, CCDC175, OPN4, THEMIS, FAM217B, NAGS, ROS1, WSB2, BBS1, GPR132, PPEF1, ADGRB3, C16orf78,
TRMT1, BRD10, PGRMC2, PSMB10, TMEM109, TNFSF4, LOC728763, TBX3, GNB4, STX5, ST8SIA3, WIPI2, AASS, SCAI, TMEM200A, TSPAN31, LTBR, TLN1, MINAR2, MLIP, ITM2C, THOC5, PHYH, RUSF1, TMEM217,
HAUS2, KLHDC8B, FADS2, ANKS3, TLR9, CAND2, RRAS2, TPH2, DCAF15, TIMP2, RIMKLB, PTPRN2, EEF1B2, TRARG1, COL9A3, RRAS, DCC, AMT, ADGB, SCN3B, MEA1, RIN3, TMEM229A, COPZ2, PSMA1,
TLCD2, TMA7, IL20RA, FLRT1, ASCL1, NT5DC1, NLRC5, KHSRP, ZDHHC12, SH3BGRL, GAPT, RD3, IRX1, LUC7L3, PPIL6, HTATIP2, EBI3, TICAM1, SRP68, RNASE2, RHBDD1, CAMKK2, PODNL1, C14orf119, ZNF319,
FXR2, SURF6, CCNK, NADK, VRTN, COPZ1, TRIP13, RPRM, BOC, CHAC1, ALPK3, MCFD2, CCDC51, SYN2, KATNA1, TNFSF18, DNAH9, OR51A7, PROK2, ZNF513, ZSCAN22, PSIP1, TET2, PJA2, LENG1,
COL8A2, AK7, NPR3, TIFA, DNASE1, KPNB1, D2HGDH, GATA3, SMCO1, ASPM, SCARF2, VWA3A, AGAP2, NEURL4, LIN7C, PGC, TMEM50A, APOL6, MAP3K2, CLDN22, IPO5, ABL2, OR10V1, NFE2L1, LDLRAD4,
TOE1, KIAA0753, ALPK1, AGBL1, SNX10, OSGIN2, TMEM138, SLC35F1, OR2T6, BLOC1S4, SPINT2, CNPY3, HOATZ, MON1B, RPL30, TMEM107, ZNF512B, PLXNA3, CDC42EP4, OR6N1, SLC27A5, MYO3B, RAVER1, USP28, BRIP1,
RGMA, MAP3K5, MTA1, RSPH3, MARCHF4, AP1G1, SLC16A2, REV3L, TBXT, RIPPLY2, RAB11FIP4, SHPRH, CREB3, KCNA10, LMOD3, C11orf91, MZF1, PHF2, PITX2, TMED9, TYROBP, KCNQ5, METTL15, WDCP, CACNA1D,
TBC1D21, ZNF3, YBX3, SOCS2, NLGN2, BMP3, ZNF790, TDP1, C6orf141, HNRNPC, MYCBP, CTTNBP2NL, FEM1B, CCL13, CHML, SCN2A, CCDC138, PDGFC, HPCAL4, SGSM2, USP50, KCND3, PSORS1C2, MSH5, PCDHGB4,
ANKRD46, ACTN2, UPK3B, PPP1R14C, RRAGD, GSTM1, RBM7, NME2, AKNA, MORF4L1, ZNF560, CXCR4, SRD5A1, ZDHHC7, PFN4, HIPK1, PHF7, H1-3, TM4SF5, C19orf18, CRMP1, AMER3, SUN1, SH3RF1, USP22,
DCTN4, RAB20, KXD1, LSP1, FRMPD4, CCDC185, CPSF6, IFT22, TIPE1, MEIOB, STUM, PCDHGA6, CDH11, NEUROG2, MC3R, C4orf46, KDM6B, RAB3C, GLT1D1, MPEG1, PCDHGA3, ZNF25, DUSP14, FBXL16, TRIM8,
ADARB2, PLEKHM3, BATF2, RTKN2, ARFGAP2, TAS2R16, KRT4, ARHGAP39, ESYT2, CCDC71L, OR10Q1, CXADR, RPS17, CTSG, TMEM201, RPL35, DAPP1, EHHADH, MAGEB18, AMIGO2, MPV17, ADGRA1, SPTSSA, COL8A1, ZNF180,
AICDA, PRPH2, MYO1B, ARL15, CASR, IGF1, POU5F2, USF3, LY86, SUSD4, MBOAT7, ODAD1, NBEA, TMED3, STK32B, CEP95, TMEM204, NUDCD1, SLC7A13, CPNE2, KCNMB1, HCAR1, RPAP3, PCMTD2, SAG,
EFCC1, TOLLIP, XPR1, ZSCAN26, RTL5, EVX1, PPP1R2, CTDSP2, PHOX2A, XRN1, MMD2, NET1, BRINP2, SUCLG2, GGNBP2, HSPA12B, NSD3, FAM135A, MDM4, SYNGR2, SOX12, DRD3, DIS3L2, CCER1, KRT28,
SRD5A2, DYM, TFAP2C, R3HDM1, GRB2, ATAD5, C1orf50, H3C15, DENND1A, MAP2K1, TEX264, PDE8A, PTDSS1, SLC13A4, NOL4, FAM181B, ZEB1, BPTF, ACOT4, TMC3, DYNLT1, NHLRC2, PPP1R1B, TGS1, HRH3,
POU5F1, CSNK2A2, GEMIN5, IP6K1, APOA1, SMAD9, CAMSAP2, TTC1, PCP2, COL5A1, C5orf15, CPSF1, CHCHD3, TCN2, UBA2, VWDE, OVCA2, DNAL1, TP53I13, NWD2, ZNF804B, NDUFA7, CD69, CNNM4, DYRK2,
RIT1, PRRC2B

Gene set: r3 part of spinal trigeminal sensory column, oral part
